Organism: Mus musculus
Source: miEAA, miRTarBase mature

microRNAs (4):
mmu-miR-3473c, mmu-miR-125a-5p, mmu-miR-125b-5p, mmu-miR-351-5p

microRNA set: Aph1c
